AMPA glutamate receptor activity
Macaca mulatta, Gene Ontology annotations

An ionotropic glutamate receptor activity that exhibits fast gating by glutamate and acts by opening a cation channel permeable to sodium, potassium, and, in the absence of a GluR2 subunit, calcium.

Identifier: GO:0004971
Synonyms: alpha-amino-3-hydroxy-5-methyl-4-isoxazole propionate selective glutamate receptor activity; AMPA receptor activity
Parent terms: is a glutamate-gated receptor activity
Aspect: molecular function
Evidence codes: IBA biological aspect of ancestor; IEA electronic annotation

Genes annotated directly (6):
- GRIA4 (glutamate ionotropic receptor AMPA type subunit 4): enables, IBA; IEA
- GRIA3 (glutamate ionotropic receptor AMPA type subunit 3): enables, IBA; IEA
- GRID1 (glutamate ionotropic receptor delta type subunit 1): enables, IBA
- GRIA2 (glutamate ionotropic receptor AMPA type subunit 2): enables, IBA
- GRIA1 (glutamate ionotropic receptor AMPA type subunit 1): enables, IEA
- GRID2 (glutamate ionotropic receptor delta type subunit 2): enables, IBA
